SNAI1 (snail family transcriptional repressor 1)
Homo sapiens, ChEA3 tissue library, circulatory

Content: genes co-expressed with the factor in samples of this tissue

Co-expressed genes (300):
CLDN14, ICAM3, NDUFAF3, PCED1B, ZC3H12A, DGUOK, ATOX1, INAFM1, RUSC2, GLI2, SELENOM, ANG, PHLDA2, KCTD11, WNK4, FBXL12, S100A11, IFI27L2, GLIPR2, MAPRE3, IER3, POLD4, OSCAR, IFT43, C1orf122,
SLAMF9, CENPBD2P, BET1L, GRIN2D, MPV17L2, BAG3, CREB3, NDUFC2, BTN2A1, PDLIM7, MYADM, C19orf53, LIN37, PRKCD, SEC61B, DRP2, PANX2, SH3BGRL3, TMED9, SEC14L2, CGB7, RABAC1, C3orf80, TGFB1I1, CDC42EP2,
GSDME, SWI5, POFUT2, FUOM, ELOF1, GNG5, ALG3, EOLA1, SRF, NDUFA7, EMC7, KSR1, OR7E38P, BLVRA, TMEM256-PLSCR3, PLPPR2, RRAS, S100A3, RIPK2, GPR68, KCTD21, CACNG7, SLC35C1, CHCHD5, ZFP69B,
AC145212.2, CHCHD6, SERTAD3, NPAS4, ISG20L2, ZNF469, DEDD2, RSU1, PI4K2A, LGMN, BLOC1S4, USP35, OCEL1, KLHL21, RTL8C, ARFGAP1, MIEN1, PLK3, CSTB, CYSTM1, NDUFA8, CBX4, NDST1, PPP2R5B, AL034550.1,
DNAJB1, FAH, CACNG8, MTLN, TNFRSF12A, ATP6V1F, SYDE1, HIGD2A, BRSK1, AQP10, TMEM179B, ZNF703, BCL9L, SERF2, ULBP2, CREB3L1, ATP5MC1, TEKT4, C11orf24, CIDECP1, CA5BP1, MEA1, CCDC107, PBDC1, ARF4,
IQSEC2, RAB32, RTN2, DHRS12, NDUFA11, APOO, RCN3, AZIN2, GMPPA, PITPNM1, VPS25, VKORC1, FGFRL1, MMP17, YIF1A, CUTA, CCDC167, TBC1D10A, FICD, NTF4, KLF10, SLC38A12, DNAAF8, AC145212.1, RABGGTA,
SPRYD3, FHL3, CKAP4, BPI, TEKT4P2, PRR5L, MFSD2A, MRPL40, PPP1R11, TUBB2A, AGPAT1, DAD1, BHLHE41, SDC3, RP4-756H11.5, NDST2, TAX1BP3, FKBP11, MRPL14, RAMACL, PHPT1, GDI1, CCL2, ST20-MTHFS, ATP6V1D,
GABARAPL2, SERP2, ATOSB, NBDY, BOLA1, DNPH1, PLGRKT, SRPRA, SLC39A7, SH3BP1, FAM86DP, PRAF2, PACS1, TMEM132A, GFPT2, JOSD2, ASCC2, MAP7D1, ID3, ARHGAP1, EFEMP2, TRAPPC1, C11orf98, SMG6, CINP,
TCTA, OST4, PTS, ACTBL2, IL11, MFAP3L, MMP14, PIK3R2, POMP, BOLA3, CERCAM, ZDHHC9, CDKN2A, IL6, CH17-13I23.3, USB1, METTL23, CIMAP1C, MED30, TXN, SNU13, TMEM214, C5orf46, PDE6D, CIB1,
ANKRD11, PFDN2, AURKC, FXYD5, RAB24, MAFK, AGAP12P, PSENEN, MICOS13, CXCL1, WDR83OS, MRPL36, UBE2Z, NUMBL, SLC16A3, DUSP14, MAP2K3, BASP1, SIRPA, PYCR1, RPLP1P6, LOXL1, SLC2A9, TFG, DYNLL1,
GTF2A2, EMC6, RHOG, SHB, SF3B5, GALNT2, MAGED1, APLP1, MLX, ASPHD1, GPANK1, DYNLT1, PPDPF, HMBS, AGTRAP, PPARD, PTGES3L-AARSD1, ALDOA, PCBP4, MPV17, UQCR11, MAEA, CCIN, RGS10, SYVN1,
RAB3A, FTL, DNAJC22, TRAPPC4, ICAM1, GARIN1B, C11orf68, PDZD11, NAT9, P4HB, CTC-281F24.5, SGK1, MAMSTR, MIER2, ATP5PF, ADIRF, MRPL24, PLOD1, NDUFB6, RPS9P1, CBR1, MAGEE1, LANCL2, TICAM1, SMUG1
